Transcription factor: Tcf7l2 (transcription factor 7 like 2, T cell specific, HMG box)
Species: Mus musculus
Database: UniBind robust binding sites
Method: ChIP-seq peaks with a well-placed motif match, within 1000 bases of a transcription start site; from most of the collection's experiments

Genes with a site, most supported first (2388):
Zfp142, Bcs1l, Cacybp, 4933417C20Rik, Cox20, ENSMUSG00000086350, 1810014B01Rik, Mbd6, ENSMUSG00000092593, Usp36, Dad1, Abhd4, Tnfrsf19, Tuba1a, Gm49450, Tcf4, Slc25a28, BC037704, Cuedc2, Sp5, Timm10, Gtf2b, Sec31a, Coq2, Zfp703,
Zbtb38, Amotl2, Dcaf1, Sat1, Pgap1, Hjurp, Rnu4atac, ENSMUSG00000107722, Uqcc6, Gm34574, Lgr5, Coq10a, Mllt6, Ormdl3, Nr1d1, Axin2, ENSMUSG00000043993, Sptlc2, Zfp219, Gm49086, Gm49097, Rrn3, Ttc7, 4833418N02Rik, Thoc1,
Prrc1, Ctif, Rbm4, Arl2, Bloc1s2, Cdnf, Msantd7, Hspa14, Eeig1, Ddx20, Fktn, Klf4, Gm13062, Fam185a, Ccdc146, Eif2b4, Snx17, Pon2, Pdia4, Zfp775, Tpra1, Lipe, 4732471J01Rik, Sphk2, Rpl18,
Gm44686, Akap13, Ppme1, C2cd3, Gm11168, Cyb5r4, Zfp445, Ddx3x, Ndufb11, Rbm10, Taf1, Inpp4a, ENSMUSG00000102231, Bzw1, Cnppd1, Retreg2, Relch, Pign, Ubxn4, Elk4, Snrpe, Cenpl, Dars2, Hsd17b7, 3110045C21Rik,
Atf3, Slc30a1, A130010J15Rik, Gm47760, Ank3, Hsp90b1, Ttc41, Slc25a3, Cdk4, Mars1, Gm12735, Znrf3, Commd1, Commd1b, Rel, Gabrb2, Hnrnpab, Usp22, Phf12, Phospho1, Med1, Cavin1, Wnk4, Ubtf, ENSMUSG00000083465,
Septin9, 5033421B08Rik, Ywhaq, Gm4419, Sypl1, Dock4, Zfp277, Pnpla8, Gm47096, Jkamp, L3hypdh, Mir203, ENSMUSG00000113830, ENSMUSG00000113412, Fam50b, Rnf44, Gm47585, Erap1, Samd8, Dach1, Lmo7, Rictor, Laptm4b, Pla2g6, Tob2,
Ppp6r2, Ano6, ENSMUSG00000097643, Kmt2d, Nr4a1, Mpv17l, Pdxdc1, Smpd4, Lrrc58, Timmdc1, Cmss1, Chmp2b, Tbl3, Atp6v0e, Gm20517, Bysl, Med20, Gm20703, Birc6, Rbbp8, Nrep, Gm10549, Csnk1a1, ENSMUSG00000118225, Cndp2,
Ndufv1, ENSMUSG00000043488, Neat1, ENSMUSG00000098543, ENSMUSG00000098974, ENSMUSG00000098986, Lgals12, Tcf7l2, Dclre1a, Nhlrc2, Ajm1, Gtf3c5, Dab2ip, Ambra1, Gm10801, Gm10800, Caprin1, Arhgap11a, 2310005A03Rik, Bmp7, Gm5148, Trim59, Gatb, ENSMUSG00000085527, Prcc,
Mef2d, Cks1b, Shc1, Unc13b, Shb, Trmo, Urod, Hectd3, Foxo6, Arid1a, Il22ra1, Gm10463, Gm43184, Gm43183, Slc15a4, Gm43474, Baz1b, Fis1, Tnrc18, Zfp12, Lnx2, Polr1d, 2210417A02Rik, Gm42791, 5930430L01Rik,
Pdk4, Casp2, Ezh2, Dusp11, 4930553P18Rik, Snrpg, Bhlhe40, 0610040F04Rik, Bms1, M6pr, Grcc10, Rnu7, Gm17089, Hnrnpul1, Plekhg2, Hspb6, Proser3, Mir9769, Gm15545, Prmt1, Aen, Abhd2, ENSMUSG00000108387, Rsf1, Aamdc,
Pak1, Sgf29, 2510046G10Rik, Ppp2r2d, Mapk1ip1, Cfap46, Nadsyn1, Dhcr7, Trmt9b, Irf2, Gm16675, Ints10, Ap1m1, Slc35e1, ENSMUSG00000097000, Zfp827, Esrp2, 1810019D21Rik, Rfwd3, Nudt7, Maf, Cmc2, Cenpn, Sdr42e1, Slc7a5,
ENSMUSG00000074052, ENSMUSG00000110656, Gm10717, Gm17535, Gm10715, Endod1, Smarca4, Rp9, Usp2, Vps11, Dixdc1, Neo1, Oaz2, Elovl5, Cdv3, Nradd, Gm45897, Ftsj1, Nkrf, Slc25a14, Pin4, Diaph2, Maged2, Gm37275, ENSMUSG00000079671,
Vcpip1, Gm39590, Snhg6, Ptp4a1, Dst, Gm26788, Imp4, Vma22, Arhgef4, 1110002O04Rik, Uggt1, Arid5a, ENSMUSG00000102762, Lman2l, Lipt1, Mrpl30, Mitd1, Rev1, Tbc1d8, ENSMUSG00000102471, ENSMUSG00000091937, Gm28906, Myo1b, Stk17b, ENSMUSG00000061863,
Aox1, Aox4, Clk1, Ppil3, Nif3l1, Casp8, Nop58, Wdr12, Ino80d, Ino80dos, Fastkd2, Mdh1b, Abca12, ENSMUSG00000094655, ENSMUSG00000099877, Ctdsp1, Vil1, A630095N17Rik, Gm29187, Inpp5d, Ugt1a6a, Ube2f, Gm19085, Gm29099, Ndufa10,
Capn10, Mab21l4, Mterf4, Gm28535, Pask, Ppp1r7, Bok, Thap4, Atg4b, Gin1, Ppip5k2, Serpinb5, Serpinb10, ENSMUSG00000096241, Dsel, Nifk, Clasp1, Mir6346, Nckap5, Dars1, Dyrk3, Rassf5, Rab7b, Pm20d1, Slc41a1,
Nuak2, Rbbp5, 6030442K20Rik, Gm37368, Atp2b4, Cyb5r1, Adipor1, Klhl12, Gm37935, Rabif, ENSMUSG00000096712, Ppp1r12b, Phlda3, Gm28883, Inava, Nr5a2, Tpr, Odr4, Hmcn1, Ivns1abp, Dhx9, Glul, Teddm2, Mir8114, A830008E24Rik,
Fam20b, Sec16b, Tnfsf18, Fmo1, Gm36945, Gpr161, Pou2f1, Gm26665, Usp21, Alyref2, ENSMUSG00000091993, ENSMUSG00000094668, Fh1, Opn3, Chml, Gm37858, Mixl1, Tmem63a, Ephx1, Lbr, Degs1, Dusp10, 1700056E22Rik, Gm38268, Tgfb2,
Gm29491, Ints7, Dtl, A730013G03Rik, Mir205, Plxna2, Gm21781, Rmnd1, Dcph1, Cnksr3, Katna1, Tab2, Sash1, Cited2, Heca, Nhsl1, Gm40614, Ccn2, ENSMUSG00000087400, Enpp1, Gm17917, Rsph4a, Rwdd1, Gm48045, Fyn,
ENSMUSG00000085799, Gm16364, Rpf2, Amd1, Cdk19, ENSMUSG00000038491, Wasf1, Cdc40, ENSMUSG00000111131, ENSMUSG00000111368, Popdc3, Gm15934, Nus1, Asf1a, Mcm9, Tbc1d32, LOC100504180, Septin10, Sowahc, Ppa1, Supv3l1, 4930507D05Rik, Dna2, Mrln, Pcnt,
Pttg1ip, Trappc10, 2610008E11Rik, Arid3a, Polr2e, Gpx4, Cirbp, Tcf3, Eef2, Gm47073, Gm47253, Ric8b, ENSMUSG00000112326, Ascl4, ENSMUSG00000092686, ENSMUSG00000054027, Ano4, Gm17745, Mir7688, Fgd6, Vezt, Gm49628, Gm48884, Dusp6, Rassf9,
ENSMUSG00000093762, Tbc1d15, Cct2, Nup107, Rassf3, Rdh1, Rdh16f1, Snord59a, ENSMUSG00000093245, Mir677, Cnpy2, Rnf41, Esyt1, Gm29585, Zc3h10, Pym1, Sfi1, Eif4enif1, Castor1, Ppia, Ccm2, Tbrg4, ENSMUSG00000085091, Fbxo48, Eldr,
Sertad2, Peli1, Ehbp1, ENSMUSG00000077621, Xpo1, Ahsa2, 1700030C12Rik, Gm47279, ENSMUSG00000055010, Gm12081, Rps27a, Clhc1, Psme4, Pank3, Mat2b, Sgcd, ENSMUSG00000081934, Canx, Phykpl, Jade2, Tcf7, Pdlim4, G3bp1, Tom1l2, Drc3,
Alkbh5, Mief2, Mir5100, Aldh3a1, Cenpv, Cdrt4, Cdrt4os2, Gm12290, Arhgap44, Slc25a35, Tmem107, Cntrob, Trappc1, Mpdu1, Mir1934, Tmem95, 9230020A06Rik, Ggt6, Shpk, Cluh, Mnt, Srr, Smg6, Mir22, Timm22,
Abr, Gosr1, Tlcd1, Mir7653, Nlk, Ccl2, Ccl7, AA465934, Taf15, Dusp14, Znhit3, Bcas3, Ska2, Prr11, ENSMUSG00000085972, Mmd, Gm22762, Spag9, Abcc3, Spata20, ENSMUSG00000089404, ENSMUSG00000085992, Fam117a, Gm11521, Slc35b1,
Gm29477, Phb1, Gm9796, Zfp652, Zfp652os, ENSMUSG00000085578, 4833417C18Rik, Atp5mc1, Hoxb6, Mir10a, Cbx1, Nfe2l1, Prr15l, Sp2, Gm11532, Fbxo47, Gm11630, Grb7, Psmd3, ENSMUSG00000085955, Krt23, Krtap2-20, Krt36, Krt15, Krt14,
Krt17, ENSMUSG00000086163, Jup, Cnp, Rab5c, Coasy, Psmc3ip, Plekhh3, Rpl27, Tmem106a, Arl4d, Nags, ENSMUSG00000087339, G6pc3, Hrob, Rundc3a, Grn, Fzd2, Nmt1, Hexim1, Hexim2, Map3k14, ENSMUSG00000078635, Arhgap27, ENSMUSG00000085733,
Plekhm1, Arf2, Tanc2, Smarcd2, Nol11, Gm11714, Prkca, ENSMUSG00000087259, Mtnap1, Vcf1, Cpsf4l, 1700001J04Rik, 4932435O22Rik, Rpl38, Fdxr, Slc25a19, Erln, Acox1, Ten1, Evpl, Ubald2, Snhg16, Snord1c, Jmjd6, Mettl23,
Tmc6, Afmid, Tk1, Cant1, Gm11752, Rptor, Baiap2, Gm11767, Alyref, Anapc11, Mafg, Narf, Adcy3, Sf3b6, Pum2, 4930511A02Rik, Gm34637, Lratd1, Nol10, ENSMUSG00000114024, Tmem18, Slc26a3, Cbll1, Hbp1, Polr1f,
Agmo, Ifrd1, Gm7008, Eapp, ENSMUSG00000096349, Ralgapa1, ENSMUSG00000046747, ENSMUSG00000092949, Sec23a, Pnn, ENSMUSG00000114005, Trmt5, Slc38a6, 2210039B01Rik, Syt16, Ppp2r5e, Mthfd1, Gm47525, Fntb, Churc1, Pals1, Zfyve26, 9430078K24Rik, Zfp36l1, ENSMUSG00000112545,
Pcnx1, Rbm25, Numb, Acot1, Mideas, Ptgr2, Aldh6a1, Lin52, Ylpm1, Eif2b2, Acyp1, Zc2hc1c, Gpatch2l, Ism2, Snw1, Gtf2a1, Kcnk10, Gm47132, Gm10432, Rps6ka5, Ccdc88c, Serpina3h, Syne3, Cyp46a1, Mir411,
Mir379, Gm3379, Ankrd9, Eif5, Gm38123, Inf2, Zfp386, Esyt2, Gm48079, Sp8, Gdi2, ENSMUSG00000053499, Gm47507, Idi1, Gm48574, Heatr1, Edaradd, Tbce, Gm48017, Mplkip, Sugct, Nme8, H4c11, Gm48356, H3c7,
H2bc9, H4c3, H2bc3, H2ac5-ps, ENSMUSG00000106595, Slc17a4, Cmah, ENSMUSG00000084788, BC005537, Gm11373, ENSMUSG00000085620, ENSMUSG00000086144, Gm48073, Wrnip1, Ripk1, Serpinb6a, Psmg4, Gm47732, Gm47734, ENSMUSG00000114665, Gm47754, ENSMUSG00000103789, ENSMUSG00000114300, ENSMUSG00000114491, Gm47039,
Gm9979, Nedd9, Adtrp, Gm37698, Gm10790, ENSMUSG00000100071, Edn1, Ranbp9, Gm47781, Jarid2, 5033430I15Rik, Atxn1, Gm34991, ENSMUSG00000089131, ENSMUSG00000114810, ENSMUSG00000113737, Msx2, ENSMUSG00000063166, Gm34022, Caml, Gm47071, Cxcl14, Lect2, Tgfbi, Smad5,
ENSMUSG00000098328, ENSMUSG00000098614, ENSMUSG00000098732, Ubqln1, A530065N20Rik, Gm48397, Gm47586, Mir27b, Mir23b, Mir3074-1, Mir24-1, ENSMUSG00000102282, Ercc6l2, Cdc14b, 1810034E14Rik, ENSMUSG00000110393, Gm28557, Gm47902, Adgrv1, Cox7c, Gm48730, Poc5, Ankra2, Utp15, Tnpo1,
Pik3r1, Kif2a, 3830408C21Rik, Gm31452, Zswim6, Smim15, Gm15325, Gm47850, Mtrex, Dhx29, Hmgcs1, ENSMUSG00000089785, Ptprg, Slc4a7, Vcl, Vdac2, Polr3a, Mir3075, ENSMUSG00000104183, Anxa11, Slmap, Il17rd, Arhgef3, Prkcd, Galnt15,
Dph3, Oxnad1, Anxa8, Gm49024, Gm17173, Txndc16, Gpr137c, Gm15222, 4930538L07Rik, Gm49310, Tmem260, Armh4, Klhl33, Pip4p1, Rnase10, Hnrnpc, Chd8, Gm43766, Slc7a7, Ajuba, Pabpn1, Efs, Dcaf11, ENSMUSG00000053588, Irf9,
Rabggta, Shisa2, Mtmr6, ENSMUSG00000101797, Fdft1, Fam167a, Gm48299, Pbk, Kctd9, Lpar6, Itm2b, ENSMUSG00000104689, Cog3, Gm49028, Sugt1, Diaph3, Fbxl3, Tgds, Mbnl2, Dock9, AA536875, Ttc33, ENSMUSG00000087532, Ptger4, Osmr,
Lifr, Drosha, 6030458C11Rik, Retreg1, Zfp622, Cox6c, Gm49282, Grhl2, Gm16136, Gm15941, Azin1, Ebag9, Gm19303, ENSMUSG00000115761, Samd12, Tnfrsf11b, Deptor, Has2, Slc22a22, Derl1, Zhx1, Gm29394, Atad2, Tmem65, Myc,
Gm17140, Ndrg1, ENSMUSG00000091412, 1700012I11Rik, Trappc9, Top1mt, Gsdmd, Eef1d, Tigd5, Zfp707, ENSMUSG00000116120, Ccdc166, Plec, Vps28, Kifc2, Zftraf1, Gpt, C030006K11Rik, Rpl8, Txn2, Ift27, Gm49694, Tst, Mpst, Gga1,
Sh3bp1, Gm49510, Gcat, Maff, Gtpbp1, Cbx7, Rps19bp1, Mrtfa, 4930483J18Rik, Slc25a17, Xpnpep3, St13, Gm49476, Smdt1, Naga, Cyp2d26, Poldip3, Rnu12, Tspo, Prr5, 5031439G07Rik, Siral2, Ribc2, Smc1b, Gm49472,
Selenoo, Hdac10, Yaf2, ENSMUSG00000116237, Slc38a2, Ccnt1, ENSMUSG00000091050, Wnt10b, 4930578M01Rik, Dnajc22, Gm17349, ENSMUSG00000115938, Smagp, Krt80, Gm35853, Gm49423, Krt5, Pcbp2, Gm4544, Mir615, Copz1, Zfp385a, Trap1, Alg1, Hapstr1,
Socs1, Cpped1, Gm49538, Gnb1l, Rtl10, Ap2m1, Gm9536, Map3k13, 1300002E11Rik, Tmem41a, Bcl6, Gm37419, A230028O05Rik, Trp63, P3h2, Plaat1, Ppp1r2, ENSMUSG00000116793, Smco1, Gsk3b, 4932412D23Rik, Naa50, Atp6v1a, Usf3, Gm15638,
Ift57, ENSMUSG00000116919, Arl13b, Hspa13, Mir99ahg, Mrpl39, Gm10791, Cct8, B130034C11Rik, ENSMUSG00000055972, Cldn8, Tiam1, ENSMUSG00000116553, Paxbp1, 4931406G06Rik, Ifnar1, Son, Gart, Itsn1, Cryzl1, Atp5po, ENSMUSG00000087190, Cbr3, Morc3, ENSMUSG00000116927,
Gm37259, A630089N07Rik, Arid1b, Serac1, Gtf2h5, ENSMUSG00000116644, Mrpl18, Tcp1, Srrm2, Ccnf, Eci1, Traf7, Snord60, Rab26os, Pkd1, ENSMUSG00000080342, Tsc2, Nthl1, Ube2i, Chtf18, Rpusd1, Ciao3, Rhot2, Wdr90, Rab11fip3,
Fam234a, Dusp1, Ergic1, Kifc5b, Lemd2, Hmga1, Gm49774, Smim29, ENSMUSG00000116884, Rps10, ENSMUSG00000087387, Gm49804, Pim1, Gm26885, Gm50017, Gm50245, Glo1, Wdr4, Gm50103, U2af1, Ephx3, Brd4, Gm26549, Cd320, Rnf5,
Cfb, Ddx39b, ENSMUSG00000118642, Adgrf4, Slc25a27, Cyp39a1, Rcan2, Cdc5l, B230354K17Rik, Aars2, Hsp90ab1, F630040K05Rik, Polh, Xpo5, Ppp2r5d, Nfya, Oard1, Gm37248, Rab5a, Fem1a, Plin3, Kdm4b, Ptprs, Tincr, Catsperd,
Lonp1, Clpp, Gpr108, Vapa, ENSMUSG00000117229, Gm36201, Dlgap1, Lclat1, Slc30a6, ENSMUSG00000117187, Ltbp1, Gm26124, Gm50034, Cebpz, Ndufaf7, Cyp1b1, Gm37555, Gm49985, Atl2, Slc8a1, Gm19696, ENSMUSG00000117486, Crem, Gm6225, Zfp438,
Kif5b, ENSMUSG00000117519, Ccny, Rock1, Cables1, ENSMUSG00000097440, Npc1, ENSMUSG00000099663, E430002N23Rik, Mep1b, ENSMUSG00000097363, Ercc3, Camk4, ENSMUSG00000097710, Brd8, Kif20a, Kdm3b, Egr1, Smim33, ENSMUSG00000100320, Tmco6, Pcdhgc3, Hdac3, Rell2, Dele1,
1700086O06Rik, Fgf1, ENSMUSG00000085289, Gm41708, Yipf5, Tcerg1, Dcp2, Mcc, A930012L18Rik, Commd10, ENSMUSG00000117588, Gm50223, Tnfaip8, Cep120, Gm50361, ENSMUSG00000086607, Rbm22, Rps14, Il17b, Sh3tc2, Gm9949, 2700046A07Rik, Atp8b1, Nedd4l, Gm9926,
Psmg2, Cep76, Mir145b, Mbd2, Smad4, Cxxc1, BC031181, Gm50313, Katnal2, Atp9b, ENSMUSG00000117888, Tshz1, Gm45871, Ndufs8, Syt12, Pcx, Top6bl, Brms1, Sart1, ENSMUSG00000117959, Ltbp3, Malat1, Vps51, Sac3d1, Snx15,
Ppp2r5b, Ehd1, Gm14963, Fkbp2, Dnajc4, Nudt22, Trpt1, ENSMUSG00000096774, Atl3, Slc3a2, Stx5a, Tex54, Ubxn1, Snora57, 1810009A15Rik, Mir5136, Gm49416, Eef1g, Incenp, ENSMUSG00000118100, Fth1, Psat1, Anxa1, 1500015L24Rik, ENSMUSG00000096796,
Pip5k1bos, Zng1, Kank1, Gm34432, Rfx3, Cdc37l1, Cd274, Uhrf2, Pten, Lipk, Kif20b, Cep55, ENSMUSG00000069554, Tbc1d12, Hells, Scd3, Scd1, Hif1an, Slf2, Mrpl43, Twnk, Kazald1, Actr1a, Sufu, Cnnm2,
Slk, Sfr1, Gsto1, Gm30381, Add3, Shoc2, Bbip1, Ccdc186, Tdrd1, Vwa2, 4930449E18Rik, Sfxn4, Fam107b, Nudt5, Cdc123, Gm13293, Stam, Stamos, Cacnb2, ENSMUSG00000086340, Mir7655, 4921504E06Rik, Gm13346, Gm13377, Tubb4b,
Clic3, Paxx, Nacc2, Gpsm1, Dnlz, ENSMUSG00000086779, Sec16a, 0610009E02Rik, Snora17, Snhg7os, Sardh, Brd3, Rapgef1, Set, Zdhhc12, Dolpp1, Ptpa, Gm22516, Ass1, Slc25a25, Dpm2, Garnl3, Lmx1b, ENSMUSG00000052951, ENSMUSG00000084908,
Rabepk, Ggta1, Lhx6, Rabgap1, Gm27197, Mir181a-2, Nr6a1, Ppp6c, Rnd3, Gm13494, Acvr1c, Itgb6, Rbms1, Psmd14, Ttc21b, Spc25, Phospho2, Cfap210, Dcaf17, Mettl8, ENSMUSG00000064263, Gm13647, Pdk1, Sp9, Atf2,
Atp5mc3, ENSMUSG00000084791, Gm14427, ENSMUSG00000082152, Hnrnpa3, Gm24574, Nfe2l2, E030042O20Rik, Plekha3, Cwc22, Selenoh, Slc43a1, Fnbp4, Ddb2, Arhgap1, Zfp408, Cd82, Iftap, Cd44, Cat, A930018P22Rik, Eif3m, Bdnf, Ccdc34, Bbox1,
Fmn1, ENSMUSG00000085448, ENSMUSG00000099470, Gm28183, 4930412B13Rik, Gm36979, Gm13986, Fsip1, Eif2ak4, Bmf, Pak6, Ivd, Rpusd2, Rad51, Rmdn3, Gchfr, Gm14137, Spint1, Chp1, Exd1, Oip5os1, Myef2, Dtwd1, Fam227b, Fahd2a,
Mtln, Mertk, Tmem87b, Polr1b, Ckap2l, Gm14023, Pank2, Lamr1-ps1, Pcna, ENSMUSG00000087377, Gm38455, Crls1, Gm14104, Fermt1, Mkks, Slx4ip, Gm56450, Ndufaf5, Esf1, Flrt3, Dstn, Gins1, Psmf1, Tpx2, Mapre1,
Cdk5rap1, Dynlrb1, Pigu, Mir695, Gm15557, Ergic3, 6430550D23Rik, Rbm39, Dlgap4, 4930405A21Rik, Ndrg3, Src, Sack1d, ENSMUSG00000104628, 9130015L21Rik, Gm826, Chd6, Gm45447, Sdc4, Ube2c, ENSMUSG00000086453, Ctsa, Neurl2, Pcif1, Elmo2,
Gm17096, Rnf114, Gm14237, Atp9a, Bcas1, Rtf2, LOC118568483, Rbm38, Slc2a4rg-ps, Pag1, Hltf, Tbl1xr1, Gm43672, Ect2, 1700125G22Rik, Pld1, Zmat3, Ndufb5, Mrpl47, Mccc1, Mccc1os, Anxa5, 1810062G17Rik, Mir7009, ENSMUSG00000106441,
Gm42753, Hspa4l, Larp1b, Noct, Setd7, 5031434O11Rik, ENSMUSG00000103284, Nhlrc3, Proser1, Tm4sf4, Wwtr1, Rnf13, Mbnl1, P2ry1, ENSMUSG00000102564, Ift80, Smc4, Serpini1, Pdcd10, Plrg1, Cd1d1, Mettl25b, Isg20l2, Iqgap3, 1700113A16Rik,
Cct3, Tsacc, Tmem79, Lmna, Ubqln4, Lamtor2, Ssr2, Fdps, Pklr, Slc50a1, Efna1, Zbtb7b, Rab13, Rps27, S100a14, S100a16, S100a3, S100a4, S100a10, Rorc, Tdrkh, ENSMUSG00000097515, Gm42463, Snx27, Gm26279,
Zfp687, ENSMUSG00000085956, Pip5k1a, Vps72, Lysmd1, Scnm1, Ensa, Mcl1, Adamtsl4, H2bc21, H2ac20, H4c14, ENSMUSG00000074398, Chd1l, Gm43075, Notch2, Gm43189, Gm43135, Mab21l3, Nras, Gm43063, Bcas2, ENSMUSG00000084653, 2010016I18Rik, Eps8l3,
Gstm3, Gstm2, Gm43099, ENSMUSG00000088185, Gm43435, Taf13, Prpf38b, Sass6, Trmt13, Slc35a3, Agl, Palmd, 4930455H04Rik, 1700061I17Rik, 4930432M17Rik, Bcar3, Sec24d, Elovl6, Gm35986, Rpl34, Gm42997, Gm36520, Papss1, ENSMUSG00000106130, Bdh2,
Adh5, Gm43723, ENSMUSG00000089924, Lmo4, Wls, Sdr16c5, 8430436N08Rik, Virma, Otud6b, Wwp1, Akirin2, C9orf72, ENSMUSG00000084828, Dnaja1, Mir207, Nol6, Myorg, Stoml2, Tln1, Creb3, Hint2, Zbtb5, 1700055D18Rik, Exosc3, Slc25a51,
Stra6l, Coro2a, Smc2, Smc2os, Gm12530, Lpar1, Atp6v1g1, Megf9, Tle1, C630043F03Rik, Gm5860, Gm11264, Nfib, Gm11266, ENSMUSG00000084851, Psip1, Sh3gl2, Hacd4, Klhl9, Gm26566, ENSMUSG00000052767, Cyp2j9, ENSMUSG00000076294, Usp1, Gm25124,
Gm12795, Pde4b, Ndc1, Zfyve9, Txndc12, Btf3l4, Tal1, ENSMUSG00000082043, Mast2, Tesk2, ENSMUSG00000087807, P3h1, AU022252, Ppcs, Zmynd12, Guca2a, Gm8439, Cited4, ENSMUSG00000082200, Exo5, Cap1, Yrdc, 1110065P20Rik, Gnl2, Eva1b,
Tekt2, Ago1, Sfpq, Smim12, Gjb3, ENSMUSG00000077323, Gm28872, ENSMUSG00000087911, Tent5b, Sfn, Gm29942, Crybg2, Pafah2, Srrm1, Gale, Id3, E2f2, Asap3, ENSMUSG00000066178, Kdm1a, Zbtb40, ENSMUSG00000085833, Gm25280, Capzb, ENSMUSG00000094359,
Rcc2, Crocc, Necap2, ENSMUSG00000085395, Epha2, Srarp, Tmem82, Fhad1, Klhl21, Rpl22, A430005L14Rik, Arhgef16, Faap20, Nadk, Cdk11b, Gm16023, Vwa1, Ints11, Cptp, Ttll10, Gm13648, Plekhn1, Noc2l, Gm43478, Steap4,
ENSMUSG00000105068, Dbf4, Slc25a40, ENSMUSG00000114430, Sema3e, Gm18830, Pmpcb, 5031425E22Rik, Cdk5, Rbm33, Mir1960, ENSMUSG00000101678, Gtf3c2, Ift172, Ywhah, Uvssa, Fam53a, ENSMUSG00000097271, Tnip2, Gm22847, Rgs12, Gm43791, Trmt44, Afap1, Psapl1,
Sorcs2, Jakmip1, Rab28, Gm42552, Gm42555, Fbxl5, Qdpr, Ncapg, 1600023N17Rik, Anapc4, Gm3716, Klf3, Rbm47, Gm43795, Shisa3, ENSMUSG00000106947, Gm42569, Exoc1, Ppat, Paics, Hopx, Polr2b, Noa1, Cenpc1, Sdad1,
Hnrnpd, Enoph1, Hnrnpdl, Cops4, ENSMUSG00000087786, Nkx6-1, 1700016H13Rik, Lrrc8d, Gm32921, Gm43423, Mtf2, Dr1, Tmem175, Gak, Gm35315, Plcxd1, Chfr, Fbrsl1, Gm42596, Gm26897, ENSMUSG00000086302, Fam222a, Triap1, Gatc, ENSMUSG00000094377,
ENSMUSG00000096243, ENSMUSG00000086945, Hspb8, Fbxo21, ENSMUSG00000088085, Naa25, Tmem116, Sh2b3, Anapc7, Psmd9, Vps37b, ENSMUSG00000106261, Adgrd1, Mrps17, Rabgef1, Ndufa12-ps, Sbds, Tyw1, Gm43483, ENSMUSG00000106570, Gm43187, Tmem270, Nsun5, Hip1, Lrwd1,
Alkbh4, Prkrip1, Cldn15, Srrt, Slc12a9, Mospd3, ENSMUSG00000105408, Agfg2, Spacdr, Ap4m1, Mcm7, Get4, Zfand2a, Eif3b, Brat1, Ap5z1, Actb, Spdye4b, Rbak, Aimp2, ENSMUSG00000079109, Lmtk2, Tecpr1, Gm43267, Arpc1a,
Slc7a1, Gm15408, Wdr95, Hsph1, Fry, Dlx5, Tmem106b, Gm43924, Gm4876, D830026I12Rik, Cav1, Lep, Ahcyl2, ENSMUSG00000087846, Bpgm, Tmem140, Cnot4, Stmp1, Fam180a, 1700065J11Rik, Ptn, Creb3l2, Mrps33, Ssbp1, ENSMUSG00000065206,
Zyx, Tas2r143, ENSMUSG00000108145, ENSMUSG00000098536, ENSMUSG00000098749, ENSMUSG00000099068, Gm15050, Hibadh, Gm24355, Creb5, ENSMUSG00000108081, Mturn, Gm28402, Kbtbd2, ENSMUSG00000108080, Ppm1k, Smarcad1, Gadd45a, E230016M11Rik, Mrpl35, Wbp1, Gm44287, Rtkn, Dctn1, Dguok,
Cyp26b1, Nat8f5, Nat8f6, Gm7542, Tgfa, Gmcl1, Gm44036, Rab7, Abtb1, Gm15612, ENSMUSG00000093052, Xpc, Lsm3, Gm45216, Ccdc174, Gm44712, ENSMUSG00000045095, Eogt, Gm44065, Uba3, Arl6ip5, Chl1, Sumf1, Itpr1, ENSMUSG00000098674,
Brpf1, Gm43935, Emc3, Fancd2, Tmem40, Hnrnpf, Gm43863, Gm4651, Slc6a12, Phc1, Ptms, ENSMUSG00000101191, Parp11, Tspan9, ENSMUSG00000056771, Gm19065, Tead4, Stambp-ps1, 2310001H17Rik, Etv6, Bcl2l14, Emp1, Gm6728, Gm44131, Mgst1,
Pyroxd1, Cmas, ENSMUSG00000087277, Gm44428, Sinhcaf, ENSMUSG00000085355, Tfpt, Prpf31, Tnnt1, Kmt5c, Gm24537, Zfp787, Gm45841, Zscan18, Rps5, Trim28, Inafm1, Ccdc9, Gm45509, Tmem160, Calm3, Ppp5c, Mill2, Mark4, Gm23099,
Trappc6a, Bloc1s3, Apoe, Tomm40, Zfp428, Zfp574, Dedd2, ENSMUSG00000108523, Gsk3a, B9d2, Ccdc97, Cyp2b10, Egln2, Snrpa, Actmap, Sptbn4, Blvrb, Akt2, Gmfg, Samd4b, Lgals7, Catsperg1, Yif1b, Gm44632, Gm26920,
Zfp566, Tmem147, Tmem147os, Dmkn, Usf2, ENSMUSG00000097750, 1600014C10Rik, Zfp788, Ctu1, ENSMUSG00000108783, Pold1, Scaf1, Nosip, Prrg2, Rps11, ENSMUSG00000110357, Cyth2, Gm45444, Gm5331, Nav2, Klf13, Mtmr10, Gm45212, 1810049I09Rik, Lrrk1,
Cers3, Mef2a, Gm37620, Klhl25, Gm45169, Gm44951, ENSMUSG00000108757, Unc45a, Wdr73, Pde8a, Ramac, Bnc1, ENSMUSG00000052779, Gm44723, Stard5, Gm16638, Tlnrd1, Picalm, 2310010J17Rik, Pcf11, Rab30, ENSMUSG00000074024, Gab2, Tsku, Emsy,
Thap12, ENSMUSG00000086477, Wnt11, Gm45187, Gm33882, Rps3, Snord15a, Pold3, ENSMUSG00000099137, Atg16l2, Fhip1b, Gm45885, Taf10, Nrip3, Swap70, Eif4g2, Zbed5-ps, Usp47, Parva, Gm5599, Bmal1, Plekha7, Nucb2, ENSMUSG00000088116, Rps15a,
Coq7, Gde1, Ccp110, Lyrm1, Polr3e, Slc68a2, Cdr2, Ubfd1, Ears2, Kdm8, Nfatc2ip, Sh2b1, Ppp4c, Aldoa, Cd2bp2, Sephs2, Gm44729, Rnf40, Cfap119, Gm44760, Kat8, Fus, Acadsb, Ikzf5, Fam53b,
Abraxas2, Dhx32, Mir6401, Eps8l2, Ifitm10, Syt8, Gm44732, Fadd, Ccnd1, Saxo5, Trappc5, Gm45231, Evi5l, ENSMUSG00000109056, Gm45074, Gm45073, Gm32540, Arhgef7, Rasa3, Upf3a, Spag11a, ENSMUSG00000090007, Vdac3, 5430421F17Rik, Gm39147,
Plpp5, Ddhd2, Gm17484, Ash2l, 2310008N11Rik, ENSMUSG00000110345, Ubxn8, Leprotl1, Dusp4, Prag1, AI429214, Zdhhc2, Mtus1, Sorbs2, Cenpu, Casp3, Primpol, Stox2, Hpgd, Hmgb2, Clcn3, Nek1, Gatad2a, ENSMUSG00000110052, Ell,
ENSMUSG00000080058, Mast3, Rpl18a, Sin3b, Large1, Tom1, Gm45822, Smarca5, Il15, Tecr, Ddx39a, Brme1, Cc2d1a, Gm26887, Mir27a, Mir24-2, Mir23a, Gm26532, Mir3074-2, Yju2b, Gcdh, ENSMUSG00000003812, Rnaseh2a, ENSMUSG00000118643, Tnpo2,
Mylk3, Brd7, Nkd1, Chd9, Rbl2, Aktip, Gm45332, Ces1b, Mt2, Gm45774, Gm15889, Adgrg1, Phaf1, Ctcf, Gm5914, Cenpt, Dus2, Ddx28, Nfatc3, Cdh3, ENSMUSG00000102271, Txnl4b, Dhx38, Dhodh, Ist1,
St3gal2, Zfp1, Gcsh, Hsd17b2, 6430548M08Rik, Gse1, Gm26537, Zcchc14, ENSMUSG00000097812, Aprt, Tcf25, Gm26397, Tomm20, Gm10719, Gm10718, Mir101c, Kbtbd3, Aasdhppt, Tmem123, Birc2, Sesn3, ENSMUSG00000111085, Mre11a, Ankrd49, Bkgd,
Zfp317, Zfp560, ENSMUSG00000110910, Zfp846, Ilf3, Carm1, Plppr2, Prkcsh, Odad3, ENSMUSG00000111856, Anln, Prdm10, 4930517E14Rik, Gm18820, Arhgap32, ENSMUSG00000066771, Tmem218, Gm16096, Ubash3b, Mir100hg, Mir100, Gm48742, Sc5d, Arhgef12, Trim29,
Gm28215, Rnf26, Gm26737, Gm49380, Hinfp, H2ax, ENSMUSG00000105072, Gm48853, Hyou1, ENSMUSG00000111088, ENSMUSG00000060380, Gm47204, Bcl9l, Gm24166, Ube4a, ENSMUSG00000110997, Gm47215, Ttc12, Ppp2r1b, Pou2af2, Dnaja4, Ireb2, Imp3, Clk3, 4930461G14Rik,
Cd276, ENSMUSG00000103486, Parp6, Pkm, Myo9a, Senp8, 2010001M07Rik, Lrrc49, ENSMUSG00000111147, Cln6, Rpl4, Zwilch, Hacd3, Herc1, Usp3, Aph1b, BC050972, Aph1c, Gm17098, Anxa2, Fam81a, Mindy2, Tcf12, Nedd4, Pygo1,
Pigb, Pigbos1, Atosa, Gnb5, ENSMUSG00000111348, Mapk6, 4933433G15Rik, Hmgcll1, Gm26903, Lca5, Gm22830, Dop1a, Gm28231, Dipk2a, Faim, Cep70, Gm38327, Dbr1, Sox14, Gm28267, Gm28979, Ackr4, Dnajc13, Gm28548, Acy1,
Parp3, Rrp9, Cish, Gm17040, Hemk1, Slc38a3, Rbm5, Mst1r, 4930447F24Rik, Klhdc8b, Ccdc71, Ip6k2, Uqcrc1, Shisa5, Ccdc12, Gm42470, Ubp1, 4930520O04Rik, ENSMUSG00000080636, Oxsr1, Slc25a38, Gm26448, Gm24044, Gm38642, 5830454E08Rik,
Ctnnb1, Abhd5, Tcaim, 1110059G10Rik, Kif15, Tmem42, Gm9856, Gm49323, Plp2, Otud5, Hdac6, ENSMUSG00000083871, Fundc1, Il13ra1, Enox2, Idh3g, Ssr4, Flna, F8, Fundc2, Pls3, Prkx, Fam90a1b, Apoo, Ogt,
Ercc6l, ENSMUSG00000098743, Gm14860, Uprt, Gm14833, Timm8a1, Gla, Hnrnph2, Tsc22d3, Gm22023, Rab9, Mid1, G530011O06Rik
